# Microsaccadic pursuit

Organism: Homo sapiens
Source: Human Phenotype Ontology gene annotations

Genes with this phenotype in their diseases (1):
- TMEM240 (transmembrane protein 240): spinocerebellar ataxia type 21 (OMIM:607454)

Identifier: HP:0007792
Parent terms: is a Saccadic smooth pursuit interruptions
